clinical modifier
Homo sapiens, Harmonizome dataset HPO Gene-Disease Associations

This subontology is designed to provide terms to characterize and specify the phenotypic abnormalities defined in the Phenotypic abnormality subontology, with respect to severity, laterality, age of onset, and other aspects. (Human Phenotype Ontology, HP_0012823)

Link: http://compbio.charite.de/hpoweb/showterm?id=HP:0012823
Set type: phenotype
Association: gene-phenotype associations by mapping disease genes to disease phenotypes
Measurement: association by data aggregation

Genes (889):
KPTN, IBA57, ATPAF2, TMEM165, COL6A1, ARHGAP31, AR, SHH, DCTN1, C12orf57, SDHAF1, NEUROG3, MRPS22, GJC2, SYNJ1, GAD1, C9orf72, MT-ND6, CAVIN1, KCNA1, SYNE1, CFAP53, CCT5, BLNK, ADAT3,
GRIN2A, AARS1, DPAGT1, TIA1, DNAAF4, KLHL41, PYGM, CD3G, COCH, BRAF, TMEM67, ADGRV1, POMT2, TRIM32, POLG2, SLC3A1, EIF2B4, REEP2, PLEKHG5, TUBA8, OCRL, NOP56, KRT81, FXN, PDK3,
HSD11B2, MYH14, POMGNT1, NIPBL, PRICKLE1, PRNP, MRE11, GSN, HNF4A, SCNN1G, BEAN1, PIGN, PITX2, CLCNKA, ERLIN2, AGRN, ARHGEF9, DLD, COX4I2, RANBP2, LDHA, CAV3, PRPS1, HEPACAM, HSD3B7,
HNRNPDL, TTN, SLC6A5, STXBP1, ADCY5, SLC30A10, HSPB1, DHFR, CPT2, PAX3, TSEN54, ATP2B3, HCN4, ALAS2, TFG, TTC19, ATXN10, PDP1, NDUFA1, FGF23, HK1, SLC5A2, TGM6, TWIST1, DEPDC5,
PIGT, ASNS, GRN, GLB1, ATP1A2, ABCD1, SCN2A, GJB2, NDUFV1, MCCC1, EIF2AK3, COX15, COL6A2, SDHAF2, FBXO38, EOGT, KBTBD13, FBXL4, UMOD, RDX, CANT1, C19orf12, FMR1, COL6A3, TBXAS1,
BIN1, GDAP1, ELOVL4, DCC, OCLN, BAG3, AFG3L2, TH, NALCN, CACNA1A, PDHA1, AMELX, THAP1, TSC1, SLC16A2, NKX2-1, SOST, NOL3, SPART, ANTXR2, SLC12A3, ALG13, INF2, GLRX5, TSC2,
AVPR2, EXT1, GRHL2, SACS, SLC5A7, GLRA1, SCN1B, CHRND, DHCR24, SFXN4, NLRP3, SEPSECS, LRPPRC, ZNF592, ARFGEF2, TRAPPC9, SMAD9, EXT2, HSPB3, TYMP, ATXN3, MPV17, SGCA, GATA1, DYNC1H1,
DARS2, ADSL, DYSF, OFD1, NDUFA9, AMACR, DNAJB6, GFM1, CAV1, FA2H, AMN, DNA2, SBF2, NPC2, VTI1A, F13A1, SPG21, SRD5A3, CSPP1, QDPR, CLN8, SCARB2, INPP5E, SLC34A2, POLE,
CUBN, PRICKLE2, CHRNA1, SH3BP2, CHD7, ALG11, TGFB1, EYA1, PSAT1, SPG11, PDE4D, FLCN, FLT4, HSD17B10, COL4A3, ARHGDIA, DNAAF5, DNAJB2, DLAT, JAM3, PGK1, MAPT, GUCY2D, MUSK, ASS1,
RAG1, GJB3, IFT140, NAGLU, SLC2A10, REEP1, GBA1, LAMA2, CD3E, SMN1, SLC19A3, ACY1, LITAF, EIF2B5, ITGA7, XPC, PRKRA, POMT1, AIFM1, DNAJC6, SLC20A2, CHMP1A, BSND, NEFL, SLC46A1,
TNNT1, LDB3, NDUFV2, CCDC88C, KRT14, B3GNT1, ANKH, LAMB3, KCNC3, ASL, CACNA1S, ZNF335, SLC52A2, ZC4H2, SLC12A6, ITPR1, COG6, TTI2, EEF2, MTAP, PNPLA2, KRT5, MMACHC, MITF, HSD17B4,
CA12, CYBB, NDUFS8, GJB6, LRSAM1, MYOT, ELANE, COL4A2, FKRP, NEB, TYR, DPYS, COQ8B, MTO1, PLCE1, AIMP1, CC2D1A, ERCC1, BICD2, CHRNA4, TUBB4A, RPS19, SLC52A3, DNAJC5, PDE8B,
LRRK2, SLC7A7, GALNS, SGCB, WDR81, G6PC3, DPYD, SH3TC2, PHEX, GBE1, MUC1, ABCB11, RYR1, SLC25A38, TNNI3, GCK, EBP, IKBKB, HDAC4, TUBG1, GJB4, KCNT1, VPS13A, MYH7, ZBTB18,
ATP6AP2, ATRX, NTRK1, SYNE2, ATXN1, AP5Z1, DIABLO, AUH, GDF6, KLF1, TMEM231, GRM1, NDRG1, ADA2, BSCL2, AIRE, MBTPS2, MET, LGI1, CSF1R, TNFRSF13C, NF2, NLGN4X, ALS2, MYO5A,
DNAL1, GABRG2, PGAP2, ANO3, PPT1, KRT83, PTPRQ, AAGAB, HSPD1, TK2, CHRNB1, OPHN1, MPZ, MATR3, HMGA1, TRIOBP, CYP2U1, AP4E1, TMEM216, COLQ, COASY, NFKBIA, MED25, ERCC8, HINT1,
EIF2B1, MT-ND5, SEMA3E, GLI3, CD3D, COQ2, CEP57, TPM2, UVSSA, PNKD, KIF1A, GLI2, TEAD1, KANSL1, MT-ND1, AQP2, MED17, STAMBP, FKBP14, FERMT3, NDUFS1, NEXMIF, WNK1, SPAST, WNT10B,
GPD1, RAD21, ISCU, FGD4, IGF1, COQ6, SLC35A1, SDHA, CTDP1, IMPDH1, GOSR2, LARGE1, SUCLA2, MNX1, SLURP1, STT3B, MN1, MYO7A, KCTD7, SLC6A8, PLEC, NPHS1, HNF1A, JAG1, KITLG,
HERC2, SBF1, TMPRSS3, EGR2, ZFYVE26, HGSNAT, TREX1, SIGMAR1, EPG5, OSMR, KIF5A, CC2D2A, KRT86, FAT4, FLNC, AGK, NDUFB3, NDUFAF3, KIF7, ACP5, PABPN1, SLC25A12, TMEM43, ABHD12, HPGD,
KCND3, SUFU, PITX1, PIGO, CD79B, NCF1, GMPPB, ATP7A, PLG, NAGA, VPS45, CP, DOCK8, DRD2, HESX1, KCNJ10, ABCB4, DOK7, HNF1B, RPSA, GNAS, SLC2A1, CHST6, ATP13A2, LAMP2,
NDUFAF6, DNAAF19, MT-CYB, VDR, PTCH2, TUBB3, ROBO3, SCN1A, ANO5, DDHD2, CA8, DDHD1, NDUFAF4, FOXRED1, SLC34A3, POLG, LAMA3, KIF1C, SGCE, PINK1, ATP8B1, MRPS16, TPP1, PDYN, ARHGEF10,
FTL, CD8A, ENO3, WDR62, SLC33A1, CHRNE, CXCR4, HYCC1, HJV, TBC1D24, CRELD1, GLYCTK, ITGA2, ACOX1, F5, UBQLN2, TRPV4, CYLD, PAFAH1B1, CEP135, FECH, APC, BCS1L, PRPF31, L2HGDH,
CYP11B1, EP300, COL18A1, NHLRC1, LEMD3, COL4A1, TTR, RET, TRPA1, KRIT1, BUB1B, MTFMT, RAB27A, TARDBP, LAMB2, SLC29A3, PRCC, MTRFR, CRYAB, DMD, DES, GATA2, EPM2A, NDE1, GNB4,
VLDLR, STIM1, EXOSC3, KCNQ4, CARD11, LMNB1, NGF, CTNS, RAPSN, CLDN16, CHMP2B, SCN10A, ALDH5A1, GBA2, DARS1, MYO1E, MT-ND2, NEK8, WASHC5, NOP10, SURF1, MT-CO1, SCN9A, PCSK1, ATL1,
TSFM, HOXB1, CYBA, SAR1B, MAGEL2, ITGB4, CYB5A, NBEAL2, GNS, OPA1, SFTPC, CDKL5, SLC39A4, SELENON, KRT3, CYP11B2, RAG2, CLN6, AP4B1, MCOLN1, SARS2, SLC6A3, PFKM, PSEN2, CFL2,
TWNK, DPM1, NCF2, RNASEH2A, NDUFA12, DIAPH1, PCK1, SERPINE1, DDOST, CD27, STT3A, NIPA1, PRRT2, PROC, NPHS2, MYH9, IGLL1, NDUFS2, NR3C2, MTR, PTEN, F10, B4GALNT1, COL7A1, ABCA3,
SLC25A4, FZD4, ACADSB, TRAPPC11, SNCA, SDHD, FBXO7, GSC, ZNF423, NME1, TCTN3, CTC1, SIX3, GIPC3, TRPM6, IGF1R, KCNQ2, AASS, MGME1, ACADS, SDHC, SLC7A9, FH, PRODH, NDUFB9,
SPR, PEX12, CHAT, IRF8, ATP5F1A, ASAH1, TIMM8A, RNASET2, CFHR5, CDSN, PTCH1, SLX4, GP6, AAAS, MEFV, TAF1, KRT12, MOCS2, DNMT1, ASPM, PRKCG, ACTA1, ZBTB24, EHHADH, RRM2B,
APOE, PRKCD, KIF1B, PDGFB, PRX, TMEM70, PSEN1, HBG2, VRK1, FLNA, CTSD, ADAR, IGHM, ATP1A3, HAX1, FRMD7, PCDH19, GALNT3, DGKE, VHL, MPC1, PNPLA6, NDUFS6, MMADHC, PLP1,
SPTBN2, MEGF10, SCN5A, TOR1A, MRPL44, PAX4, PRRX1, CLCN1, CFH, RAD51, MLC1, SIL1, ITGA8, CIB2, ILDR1, RTN2, TBXT, SALL4, NDUFS3, SPG7, SDHB, AP4S1, CREBBP, CPOX, MTPAP,
LMBRD1, SUCLG1, GLA, WT1, EMD, F7, CEP164, MMAA, GFI1B, PIK3R1, COL4A5, POLR3A, SMPX, HADH, LAMC2, COX10, DDC, PSAP, MPDZ, ACTG1, CLCN5, NDUFAF1, YARS2, GFPT1, GCH1,
TTBK2, MOCS1, CYP7B1, SNAP29, SRD5A2, SLC25A19, HYDIN, MT-CO3, ABCD4, TACSTD2, ELP1, TNPO3, AKR1D1, CBLIF, SETX, PDHX, EIF4G1, FGF14, F2, ERCC4, CLCNKB, PANK2, PLCG2, CFD, FGFR2,
KL, DNAAF3, DCAF17, NDUFA10, RARS2, CPAP, NUBPL, TRAC, NOTCH3, SCO2, PUF60, RPGRIP1L, VSX1, MMP2, RMND1, FKTN, FAN1, LRP5, ADK, SCNN1B, F13B, STAT3, PARK7, SCNN1A, DCX,
ITK, GAN, KIF5C, GFAP, AP1S1, AP4M1, PHKG2, SFTPB, TERC, LRBA, ABCC8, CYP2R1, FHL1, AP3B1, COL4A4, UCHL1, UROS, SMPD1, MECP2, BMPR2, EIF2B2, DPM2, NDUFA11, PDE11A, SPTAN1,
CORO1A, NDUFA2, MMAB, VWF, FLVCR1, PIK3R5, RNF170, PAX2, SCN4A, PC, CFI, LMNA, PRKN, NDUFAF2, SOX10, NDUFS4, TSHR, DCHS1, PMP22, RUBCN, AKT2, GJB1, GATM, NDUFAF5, ABCB7,
FN1, PRKAR1A, COQ8A, CLCN7, CASP10, SLC25A15, NPC1, ATP8A2, ERCC6, SLC10A2, TPK1, PAK3, NDUFS7, GARS1, RETREG1, PCDH15, SGCG, ITGA6, GNE, UPB1, EIF2B3, TPM3, SERPINA6, HEXA, EARS2,
CTSF, MFSD8, ROGDI, TBP, SMS, APTX, DNM2, MFN2, SYT14, CHKB, MTRR, PLA2G6, HCFC1, PTPRO
